Organism: Mus musculus
Source: miEAA, miRTarBase mature

microRNAs (1):
- mmu-miR-34b-5p

microRNA set: Ptprs
